PFOCR Pathway Figure Associations 2024
Organism: Homo sapiens
Source: Harmonizome
Sets of genes/proteins extracted from pathway figures in research publications using optical character recognition, updated for 2024

APC, CTNNB1 (PMC125566__F1a; Negative regulation of the Wnt–Beta-catenin pathway by the transcriptional repressor HBP1 (Pathway Figure Optical Character Recognition, ))
EGFR, GRB2, TP53 (PMC2682514__F1; Nodes with the highest relative betweenness centrality (in orange) and their interacting partners (blue) in the pancreatic cancer pathway (Pathway Figure Optical Character Recognition, ))
DHFR, MTHFR, MTR, TYMS (PMC2819159__F2; Obesity, Diet and Risk of Non-Hodgkin Lymphoma (Pathway Figure Optical Character Recognition, ))
APC, CTNNB1, LRP5, LRP6 (PMC2810550__F2; Wnt signaling pathway involvement in cancer and neurodegeneration (Pathway Figure Optical Character Recognition, ))
APC, CTNNB1, GSK3A (PMC2928541__F2; Wnt signaling pathway (Pathway Figure Optical Character Recognition, ))
GPAT4, LPA, MAG (PMC2992267__F8; A schematic model showing the proposed biosynthetic pathway for cutin (Pathway Figure Optical Character Recognition, ))
IRF9, NFATC2, TNF (PMC10985960__F10; Hypothesis of possible IFN-I signaling pathway regulatory mechanism based on our findings in PD (Pathway Figure Optical Character Recognition, ))
PPARA (PMC1900064__F7; Proposed model for the signaling pathway by which leptin stimulates fatty acid oxidation and PPARA gene expression in C2C12 cells (Pathway Figure Optical Character Recognition, ))
APOD, APOE, SOAT1 (PMC2661568__F6; Schematic model of sequential hippocampal aging changes (Pathway Figure Optical Character Recognition, ))
RAP1GAP, SRC, STAT3 (PMC10957658__F3; COX-2-PGE2 signalling pathway in RCC (Pathway Figure Optical Character Recognition, ))
MSC, STAT3, TNF (PMC1993849__F7; Ischemic/hypoxic effects on cardiac myocytes and stem cells (Pathway Figure Optical Character Recognition, ))
FAS, IGF1R (PMC2689776__F7; Proteomics and Pathway Analysis Identifies JNK Signaling as Critical for High Linear Energy Transfer Radiation-induced Apoptosis in Non-small Lung Cancer Cells (Pathway Figure Optical Character Recognition, ))
EPO, PGK1, VHL (PMC11014460__F1; Responses of HIFs to hypoxia or hyperoxia (Pathway Figure Optical Character Recognition, ))
DSP, MDM4, RING1, YBX1 (PMC10413047__F2; LncRNAs regulating the proliferation and apoptosis of NSCLC (Pathway Figure Optical Character Recognition, ))
APAF1, BAX, CUL3, KEAP1 (PMC10031108__F9; Myricetin attenuates hypoxic-ischemic brain damage in neonatal rats via NRF2 signaling pathway (Pathway Figure Optical Character Recognition, ))
HGF, IGF1, MMP11, STAT3, VEGFA (PMC10138520__F2; Compounds secreted by adipocytes support tumor growth, angiogenesis and metastasis (Pathway Figure Optical Character Recognition, ))
CFTR, EEF2, MTOR (PMC2867412__F2; Proposed role for AMPK in the kidney in coupling catabolic pathways requiring ATP hydrolysis (primarily sodium transport) with metabolic pathways leading to ATP synthesis (primarily fatty acid and glucose oxidation) (Pathway Figure Optical Character Recognition, ))
AKT1, MTOR, TG (PMC2752022__F3; Akt-FoxO pathway in regulation of heart size (Pathway Figure Optical Character Recognition, ))
DCD, DUT, UNG (PMC2453072__F3; The relationship between dNTP pool levels and mutagenesis in an Escherichia coli NDP kinase mutant (Pathway Figure Optical Character Recognition, ))
CASP9, CGAS, CXCL10, CXCL9, SLC19A1 (PMC11195429__F3; Antitumor therapies awake the cGAS-STING signaling to accelerate the antitumor immunity (Pathway Figure Optical Character Recognition, ))
CASR, GSDMD, NLRP3 (PMC10583183__F11; Mechanism that HRF prompts pyroptosis via CaSR/NLRP3/caspase1 signaling pathway under MI/R conditions (Pathway Figure Optical Character Recognition, ))
CIT, MAL, PC (PMC2577687__F1; Metabolic scheme (Pathway Figure Optical Character Recognition, ))
FAAH, FOXM1, PDK1, PTEN (PMC3080979__F2; Partial hepatectomy stimulates anandamide production through a pathway involving conjugation of arachidonic acid and ethanolamine by FAAH (Pathway Figure Optical Character Recognition, ))
CXCR4, LOX, LOXL2, MMP1, MTOR, SON (PMC2654353__F7; From the extracellular matrix to HIF and from HIF to the extracellular matrix (Pathway Figure Optical Character Recognition, ))
CD4, IL5 (PMC10380638__F5; Schematic presentation of low-dose IR-induced immune effects in the spleen of mice, according to Cho et al (Pathway Figure Optical Character Recognition, ))
CDKN2A, GPC3, PLAU (PMC1800873__F1; Progression pathway network with w = 0.8, E = 0.8 and the LH algorithm (Pathway Figure Optical Character Recognition, ))
APC, AXIN1, AXIN2, MT-CO2, CTNNB1 (PMC2666844__F3; In the absence of Wnt stimulation, the APC (adenomatous polyposis coli) forms a trimeric complex, known as the "destruction complex," with glycogen synthase kinase-3B (GSK) and Axin (Pathway Figure Optical Character Recognition, ))
CGAS, IRF3, TRAF6 (PMC10304357__F1; Targeting cGAS/STING signaling-mediated myeloid immune cell dysfunction in TIME (Pathway Figure Optical Character Recognition, ))
CDS1, PC, PGP (PMC3019561__F2; Mitochondria and the synthesis of phospholipids (Pathway Figure Optical Character Recognition, ))
ATM, C9orf72, DNASE2, TREX1 (PMC10960729__F6; Activation of cGAS–STING signaling pathway in autoimmune diseases, neurological diseases, and visceral inflammations (Pathway Figure Optical Character Recognition, ))
